Organism: Xenopus tropicalis
Source: Gene Ontology annotations
Aspect: molecular function
Evidence codes: IBA biological aspect of ancestor

Genes annotated directly (2):
- slc23a2: enables, IBA
- zfyve9 (zinc finger FYVE-type containing 9): enables, IBA

GO term: L-ascorbic acid transmembrane transporter activity
Enables the transfer of L-ascorbate from one side of a membrane to the other. L-ascorbate, (2R)-2-[(1S)-1,2-dihydroxyethyl]-4-hydroxy-5-oxo-2,5-dihydrofuran-3-olate, is vitamin C and has co-factor and anti-oxidant activities in many species.
Identifier: GO:0015229
Synonyms: L-ascorbate transporter activity; vitamin C transporter activity
Parent terms: is a monosaccharide transmembrane transporter activity; is a carboxylic acid transmembrane transporter activity; is a vitamin transmembrane transporter activity
